MP_DECREASED_PULMONARY_RESPIRATORY_RATE
Mus musculus, MSigDB 2026.2.Mm, Mammalian Phenotype Ontology

fewer than the normal number of breaths per minute

Exact source: MP:0005574

Members (26):
- Ighmbp2 (immunoglobulin mu DNA binding protein 2)
- Kcnj3 (potassium inwardly-rectifying channel, subfamily J, member 3)
- Phox2a (paired-like homeobox 2a)
- Sox11 (SRY (sex determining region Y)-box 11)
- Hmox2 (heme oxygenase 2)
- Sgcd (sarcoglycan, delta (dystrophin-associated glycoprotein))
- Slc6a9 (solute carrier family 6 (neurotransmitter transporter, glycine), member 9)
- Scube3 (signal peptide, CUB domain, EGF-like 3)
- Phpt1 (phosphohistidine phosphatase 1)
- Nudt19 (nudix hydrolase 19)
- Dhcr7 (7-dehydrocholesterol reductase)
- Dscam (DS cell adhesion molecule)
- Cpeb2 (cytoplasmic polyadenylation element binding protein 2)
- Tph2 (tryptophan hydroxylase 2)
- Bdnf (brain derived neurotrophic factor)
- Asap1 (ArfGAP with SH3 domain, ankyrin repeat and PH domain1)
- Arap1 (ArfGAP with RhoGAP domain, ankyrin repeat and PH domain 1)
- Atoh1 (atonal bHLH transcription factor 1)
- Sgca (sarcoglycan, alpha (dystrophin-associated glycoprotein))
- Ndufs4 (NADH:ubiquinone oxidoreductase core subunit S4)
- Zscan10 (zinc finger and SCAN domain containing 10)
- Mir34a (microRNA 34a)
- Nrxn1 (neurexin I)
- Sepsecs (Sep (O-phosphoserine) tRNA:Sec (selenocysteine) tRNA synthase)
- Unc13a (unc-13 homolog A)
- Syt17 (synaptotagmin XVII)
